Organism: Xenopus tropicalis
Source: Gene Ontology annotations
Aspect: molecular function
Evidence codes: IEA electronic annotation; ISS sequence or structural similarity

Genes annotated directly (4):
- slc5a7 (solute carrier family 5 (sodium/choline cotransporter), member 7): enables, IEA
- flvcr2: enables, IEA
- slc5a7-like.2: enables, IEA
- slc44a5 (solute carrier family 44 member 5): enables, ISS

GO term: choline transmembrane transporter activity
Enables the transfer of choline from one side of a membrane to the other. Choline (2-hydroxyethyltrimethylammonium) is an amino alcohol that occurs widely in living organisms as a constituent of certain types of phospholipids and in the neurotransmitter acetylcholine.
Identifier: GO:0015220
Synonyms: choline permease activity
Parent terms: is a transmembrane transporter activity
Child terms with annotated genes: choline:sodium symporter activity (2)
